Organism: Drosophila melanogaster
Source: Alliance of Genome Resources disease annotations
Evidence codes: IEA electronic annotation

Associated genes (1):
- CG15651 (uncharacterized protein): implicated via orthology, IEA based on FKRP (Hsa), Fkrp (Mmu)

Disease: muscular dystrophy-dystroglycanopathy type B5
A congenital muscular dystrophy characterized by autosomal recessive inheritance of muscular dystrophy with variable penetrance of intellectual disability and structural brain abnormalities that has material basis in homozygous or compound heterozygous mutation in the FKRP gene on chromosome 19q13.3.
Identifier: DOID:0110635
Synonyms: congenital muscular dystrophy 1C; congenital muscular dystrophy-dystroglycanopathy with or without impaired intellectual development, type B5; congenital muscular dystrophy, FKRP-related; MDC1C; MDDGB5; muscular dystrophy-dystroglycanopathy (congenital with or without impaired intellectual development), type B, 5
Parent terms: is a autosomal recessive disease; is a muscular dystrophy-dystroglycanopathy type B
